ZIMELDINE HYDROCHLORIDE
Homo sapiens, DGIdb

Targets (17):
- HTR3E (5-hydroxytryptamine receptor 3E): inhibitor; ChEMBL
- HTR4 (5-hydroxytryptamine receptor 4): inhibitor; ChEMBL
- HTR3A (5-hydroxytryptamine receptor 3A): inhibitor; ChEMBL
- HTR1E (5-hydroxytryptamine receptor 1E): inhibitor; ChEMBL
- HTR1F (5-hydroxytryptamine receptor 1F): inhibitor; ChEMBL
- HTR1A (5-hydroxytryptamine receptor 1A): inhibitor; ChEMBL
- HTR2A (5-hydroxytryptamine receptor 2A): inhibitor; ChEMBL
- HTR3D (5-hydroxytryptamine receptor 3D): inhibitor; ChEMBL
- HTR3C (5-hydroxytryptamine receptor 3C): inhibitor; ChEMBL
- HTR6 (5-hydroxytryptamine receptor 6): inhibitor; ChEMBL
- HTR1B (5-hydroxytryptamine receptor 1B): inhibitor; ChEMBL
- HTR2B (5-hydroxytryptamine receptor 2B): inhibitor; ChEMBL
- HTR7 (5-hydroxytryptamine receptor 7): inhibitor; ChEMBL
- HTR1D (5-hydroxytryptamine receptor 1D): inhibitor; ChEMBL
- HTR5A (5-hydroxytryptamine receptor 5A): inhibitor; ChEMBL
- HTR2C (5-hydroxytryptamine receptor 2C): inhibitor; ChEMBL
- HTR3B (5-hydroxytryptamine receptor 3B): inhibitor; ChEMBL
